Organism: Mus musculus
Source: MSigDB 2026.2.Mm, Mammalian Phenotype Ontology

Members (125):
Abcb4, Add1, Adora3, Agbl4, Agtr1a, Ampd2, Ank1, Anxa7, Arpc1b, Atp4a, Atp6v1d, Babam1, Bach2, Bak1, Bloc1s5, Bmal1, Brcc3, C3, Cbl, Cd55b, Ces2f, Clec10a, Clic1, Col4a5, Copg1,
Coro1c, Cps1, Ctnnbip1, Cxcr2, Cyp19a1, Dbndd2, Dcc, Dmd, Dnttip1, Eftud2, Ep300, Erap1, Ercc5, Ermn, Evl, Fbxo42, Fbxo7, Fech, Fgf2, Flt3, Ftl1, Gdap2, Gls2, Gpr146, Hba-a1,
Hba-x, Hbs1l, Hexb, Hipk3, Hprt1, Igf2bp3, Irag1, Itgb2, Jak2, Kcne2, Kit, Klhl42, Lair1, Lin54, Mdm4, Mmaa, Mpl, Muc6, Myb, Mybbp1a, Mysm1, Nlrp3, Nosip, Npm1, Nqo2,
Pacsin2, Paip1, Pf4, Pik3c2a, Pole4, Postn, Ppp4r1, Pwwp3a, Rad54l2, Rnaseh2a, Rrm2b, Rtbdn, Runx1, Rxylt1, Scarb2, Sf3b1, Sfxn1, Sgsh, Sh2b3, Sidt2, Slc19a2, Slc46a3, Smc6, Snrnp40, Steap3,
Suz12, Syngr2, Tent5a, Tent5c, Thbs2, Tial1, Tmem212, Tpmt, Trp73, Trpm7, Trub1, Ttc39b, Ttc7, Urah, Usp32, Usp33, Zc3h12a, Zdhhc23, Zfand2b, Zfp219, Zfp36, Zfp532, Zfp689, Zmynd12, Zranb1

Set: MP_THROMBOCYTOSIS
greater than the normal numbers of the non-nucleated cells found in the blood and involved in blood coagulation
Exact source: MP:0005505
